Organism: Saccharomyces cerevisiae S288C
Source: Alliance of Genome Resources disease annotations
Evidence codes: IEA electronic annotation

Associated genes (1):
- YUH1 (ubiquitin-specific protease YUH1): implicated via orthology, IEA based on UCHL1 (Hsa)

Disease: hereditary spastic paraplegia 79B
A hereditary spastic paraplegia characterized by onset of spastic paraplegia and optic atrophy in the first decade of life that has material basis in homozygous or compound heterozygous mutation in the UCHL1 gene on chromosome 4p13.
Identifier: DOID:0112344
Synonyms: autosomal recessive spastic paraplegia 79B; early-onset progressive neurodegeneration-blindness-ataxia-spasticity syndrome; NDGOA; neurodegeneration with optic atrophy, childhood-onset; SPG79B
Parent terms: is a autosomal recessive disease; is a hereditary spastic paraplegia
